Organism: Homo sapiens
Source: miEAA, miRWalk GO mature

microRNAs (3):
hsa-miR-122-5p, hsa-miR-26b-5p, hsa-miR-335-5p

microRNA set: GO0042613 mhc class ii protein complex
